developmental and epileptic encephalopathy 68
Drosophila melanogaster, Alliance of Genome Resources disease annotations

A developmental and epileptic encephalopathy characterized by progressive development of seizures starting in infancy, developmental delay, axial hypotonia, spasticity of the limbs, clonus, and cortical atrophy that has material basis in homozygous or compound heterozygous mutation in the TRAK1 gene on chromosome 3p22.1.

Identifier: DOID:0112204
Synonyms: DEE68; early infantile epileptic encephalopathy 68; EIEE68; TRAK1-RELATED CONDITION
Parent terms: is a early infantile epileptic encephalopathy; is a autosomal recessive disease; is a developmental and epileptic encephalopathy
Evidence codes: IEA electronic annotation

Associated genes (1):
- milt (milton): implicated via orthology, IEA based on TRAK1 (Hsa), trak-1 (Cel)
